Organism: Homo sapiens
Source: Enrichr library Rare Diseases GeneRIF ARCHS4 Predictions
Set type: genes associated with a disease
Resource: https://www.ncbi.nlm.nih.gov/gene/about-generif

Genes (200):
ABCA2, ABR, ADAM11, ADCY1, ADGRB2, ADORA1, AGAP2, AK5, APBB1, APLP1, APP, AQP4, ARHGEF25, ARNT2, ASPNAT, ATP1A2, ATP1A3, ATP1B2, ATP2B2, ATP2B3, B3GAT1, BCL2L2, BRSK1, BSN, CA11,
CABP1, CADM2, CADM3, CADM4, CALM1, CALM3, CAMK2A, CAMK2B, CAMKK2, CASKIN1, CBLN3, CEND1, CHN1, CHRM1, CLIP2, CLIP3, CLSTN3, CNTNAP1, CORO2B, CPLX1, CPLX2, CTIF, DAB2IP, DIRAS1, DIRAS2,
DLG4, DLGAP1, DNAJB2, DNAJC6, DNM1, DOCK3, DTNA, EPB41L1, FAIM2, FAM131B, FAM163B, FAM168A, FBXL16, FGF1, GABARAPL1, GABBR1, GABRA1, GABRD, GALNT17, GAS7, GDI1, GNAO1, GPRC5B, GRIN1, GRIN2A,
HCN2, HPCAL4, IDS, IGSF8, IQSEC3, JPH3, KCNA2, KCNC1, KCNJ10, KCNJ4, KCNJ9, KCNQ2, KCNS1, KCNT1, KIAA0513, KIF1A, KIF1B, KIF3C, KIF5A, KNDC1, LGI3, LMTK3, LYNX1, MAP1A, MAP4,
MAPK8IP1, MAPK8IP2, MAPRE3, MAPT, MBP, MCF2L, MTSS2, MTURN, NAPB, NCDN, NCS1, NDFIP1, NDRG2, NDRG4, NGEF, NPTXR, NRXN2, NXPH3, OLFM1, PACSIN1, PAQR6, PCDHGC5, PDZD4, PHF24, PHYHIP,
PIP5K1C, PKD1, PLEKHB1, PNMA8B, PPFIA4, PPP2R2C, PPP2R5B, PPP3R1, PRKAR1B, PRNP, PSD, PTGDS, RAB3A, RAB6B, RAPGEF4, RAPGEF5, RASGRF1, RBFOX1, RIMS3, RP5-1187M17.10, RPH3A, RUNDC3A, SCAMP5, SCN1B, SCN2B,
SCN4B, SEPTIN4, SEPTIN5, SIRPA, SLC12A5, SLC17A7, SLC1A2, SLC22A17, SLC25A18, SLC25A23, SLC6A1, SLC6A17, SLC6A7, SLC8A2, SNAP25, SNAP91, SNCB, SNPH, SPARCL1, SPTAN1, SPTBN4, SRCIN1, STX1B, STXBP1, SULT4A1,
SV2B, SYN1, SYN2, SYNGR1, SYNPR, SYP, SYT1, SYT11, TEF, THRA, TMEM151B, TMEM59L, TMOD2, TOLLIP, TOM1L2, TP53INP2, TPPP, TUBB4A, UNC13A, UNC5A, VAMP2, VSNL1, WBP2, YWHAG, YWHAH

Gene set: Hemiplegia
